# PRDM10 (PR/SET domain 10)

Organism: Homo sapiens
Source: ChEA3, GTEx co-expression library
Content: the 300 genes whose expression follows the factor's most closely across GTEx samples

Co-expressed genes (300):
CDH15, GPATCH8, KCNJ12, SMG1, MCU, CHD7, RMND5A, RC3H1, USP24, USF3, EPB41, SPTB, NRF1, PAXIP1, TRIM7, RPAP2, POLB, CECR2, NR2C2, PVRIG, SPRY3, ARMC8, RSBN1, TMEM266, MEMO1,
GPAT4, RNF111, VN1R1, TUBA8, SRRD, SP4, DNAJC9, ANK1, CLIP1, ZBTB11, LINC01719, RAF1, POLR3A, TMEM81, GMEB1, CD81, KDM4C, PTPN4, SNRNP48, FBXO11, RINT1, RNF123, TUBGCP4, MAP2K7, CHAF1B,
DOP1B, WHAMM, SLC35E2A, LINGO4, ABCA5, SCN1B, RBBP5, KCNJ11, KBTBD4, FAM13A-AS1, JPH1, KPNA1, PANK4, MAPK12, SMG1P5, DHPS, HERC3, USP45, RYR1, AFG2B, KANSL2, FAT2, EN2, KLHL28, MRLN,
ALS2, EPS15L1, HYPK, ATF1, NRG2, RAB37, MAB21L1, GATAD2B, TIAM1, MCM3AP-AS1, GABRA6, ZIC4, ZNF143, ASB8, DDX59, EXOC8, ZNF593, TMCC1, NPEPPS, UBASH3B, CRTAM, PARG, LBX1, ANKRD39, NRDE2,
USP3, FHL3, AKAIN1, UBE4A, XKR7, ZNF530, KLHL8, PPIP5K1, SPSB3, TMC2, ZIC1, KLHL41, ZRANB1, TRIM32, PKD1, CNPY1, TRIM72, BARHL2, JSRP1, LINC02035, ZBTB18, EIF2B5, SLC36A1, SLC29A2, CTCF,
CELF1, CBLN3, RANBP10, PRKCZ-AS1, SNHG21, PDE6C, NEUROD1, MKRN2OS, CAMSAP1, ZYG11B, SIX4, CBLN1, LINC01003, ZP2, ZNF776, SH2B2, PPFIA4, PIK3CB, LINC00304, GRM4, MACO1, FHIP1A, ABCB10, TTC33, USP38,
STAC3, DIAPH1, MIOS, ATG16L1, RAPSN, MORC3, RPS6KA3, LSMEM1, TMEM11, CLK4, CACNG6, MYOZ1, CHRNA10, HYCC2, ASB16, ZNF7, MTCL1, VTA1, PLCL2, CCDC175, SYT2, FBXO48, FAM133B, ZFYVE26, TMEM219,
VSX1, KCNK9, UNCX, SRGAP2B, CACNG1, CAMKK2, CNOT4, PCNT, GPATCH1, CHN2, CRKL, PATJ, ATXN7L2, RAPGEF6, ZC3H8, ZIC2, METTL25, SSH2, LIN54, TFAP4, CNKSR1, RBM15-AS1, NKAIN1, DDX46, ZIC3,
PYGM, MRPL23-AS1, POLR3E, SS18L1, ZBTB43, GUCA1B, TLX3, ZIC5, ABRAXAS2, PRKCQ, RPUSD4, CACNA1A, MIR124-1HG, TNNI2, PRR35, KCNC1, BEST3, STH, SBK1, KCNA7, UCP3, SEPTIN2, MYO18A, OSBPL11, SMG1P3,
UBE2D1, TNNC2, TMOD4, JARID2, HEXIM2, TUBA4A, MED14, ANKRD23, PYGO1, EMSY, NT5C3A, ASB12, PHTF2, HEATR3, AVIL, C20orf204, BARHL1, LCN8, MAP2K6, PKIB, ZNF774, MMP24, KLHL40, STRC, TNKS2,
TNFRSF25, LCORL, SHISA8, LINC02010, RELN, RPS6KB1, ZNF81, CARMIL3, LINC00562, FEM1A, FGF3, IPMK, LONRF3, PRCC, HJV, EGLN1, PCDHGC4, BRF2, P2RY2, ITIH6, HECTD1, IRAK2, POLE3, BICRA, RHOC,
MTMR1, MICU1, SMTNL2, PITX2, GPATCH3, NOP14, NAA25, GLCE, SKOR1, C2orf68, STARD4-AS1, CNOT2, NEU3, CUL5, ABCC5, L2HGDH, CDK5RAP1, RAD23A, FLT3, TRMT6, ZCCHC8, REV1, SMAP1, TIMM29, MAU2
